GO term: agmatinase activity
Species: Gallus gallus
Database: Gene Ontology annotations
Description: Catalysis of the reaction: agmatine + H2O = putrescine + urea.
Identifier: GO:0008783
Parent terms: is a hydrolase activity, acting on carbon-nitrogen (but not peptide) bonds, in linear amidines
Aspect: molecular function
Evidence codes: IEA electronic annotation; ISS sequence or structural similarity

Genes annotated directly (1):
- AGMAT (agmatinase): enables, IEA; ISS
